antennal mechanosensory and motor center A1 projection neuron
Drosophila melanogaster, Alliance of Genome Resources curated wild-type expression

Projection neuron whose cell body is located dorsally and posterior to the posterior lateral protocerebrum (PLP). The primary neurite projects anteriorly towards the great commissure, where it forms several branches which form postsynaptic terminals in the ipsilateral antennal mechanosensory and motor center (AMMC) zones A and B, the wedge, the anterior ventrolateral protocerebrum (AVLP), the glomerulus of the posterior ventrolateral protocerebrum where LC4 neurons arborize (PVLP) region as well as the nonglomerular region. It crosses the midline forming a very thick commissure which runs along the great commissure (superior AMMC commissure) to form presynaptic terminals in the contralateral gorget and nonglomerular region of the PVLP. It is electrically synapsed to the giant fiber neuron.

Identifier: FBbt:00110183
Synonyms: AMMC-A1; AMMC-A1 neuron; AMMC-AV6 neuron; canonical aLN(GCI); GCI; giant commissural interneuron
Parent terms: is a supraesophageal ganglion neuron; is a wedge projection neuron; is a adult mechanosensory projection neuron; is a antennal mechanosensory and motor center B projection neuron; is a antennal mechanosensory and motor center A projection neuron; is a auditory system neuron

Genes expressed here (2):
- CG44774 (uncharacterized protein): (adult stage, in situ reporter) PMID:26762251
- ken (ken and barbie): (adult stage, in situ reporter) PMID:16879616
